Organism: Mus musculus
Source: Alliance of Genome Resources curated wild-type expression
Aspect: anatomical structure

Genes expressed here (12):
- Gja1 (gap junction protein, alpha 1): (TS21, RNA in situ)
- Dlx1 (distal-less homeobox 1): (TS21, RNA in situ)
- Tspan12 (tetraspanin 12): (TS21, RNA in situ)
- Sostdc1 (sclerostin domain containing 1): (TS21, RNA in situ)
- Col17a1 (collagen, type XVII, alpha 1): (TS21, RNA in situ)
- Dsc3 (desmocollin 3): (TS21, RNA in situ)
- Hoxb13 (homeobox B13): (TS21, RNA in situ)
- Dsg2 (desmoglein 2): (TS21, RNA in situ)
- Cxcl14 (C-X-C motif chemokine ligand 14): (TS21, RNA in situ)
- Wnt7a (WNT family member 7A): (TS21, RNA in situ)
- Wif1 (Wnt inhibitory factor 1): (TS21, RNA in situ)
- Igfbp2 (insulin-like growth factor binding protein 2): (TS21, RNA in situ)

Structure: skin of proximal genital tubercle of female
Identifier: EMAPA:31535
Parent terms: is a female reproductive system epithelium; part of proximal genital tubercle of female
